Organism: Caenorhabditis elegans
Source: Gene Ontology annotations
Aspect: molecular function
Evidence codes: IBA biological aspect of ancestor; IEA electronic annotation

Genes annotated directly (1):
- F58H1.3 (Enolase-phosphatase E1): enables, IEA; IBA

GO term: acireductone synthase activity
Catalysis of the reactions:5-methylsulfanyl-2,3-dioxopentyl phosphate + H2O = 1,2-dihydroxy-5-(methylsulfanyl)pent-1-en-3-one + phosphate.
Identifier: GO:0043874
Parent terms: is a phosphatase activity
